glycoside catabolic process (GO:0016139)
Caenorhabditis elegans, WormEnrichr library GO Biological Process AutoRIF Predicted zscore

Set type: genes predicted for the term from their co-expression with genes already linked to it

Genes (200):
AC3.9, affl-1, ama-1, arrd-28, asd-1, atf-7, atg-9, attf-3, B0511.12, bris-1, btbd-10, bug-1, C23G10.11, C33E10.4, C34B4.2, cam-1, cbp-1, CC8.2, ccr-4, cdk-5, cebp-1, ckr-2, cls-2, cnk-1, coel-1,
cpt-1, crh-1, csk-1, daf-1, daf-19, daf-4, daf-5, dcap-2, dct-10, dip-2, dmd-9, dnj-13, dock-11, dpy-21, dpy-28, efk-1, egl-27, egl-4, F07C6.4, F09E5.12, F25B4.3, F26F12.3, F31E3.2, F32B5.6, F34D10.4,
F37A4.6, F44E5.4, F44E5.5, F53C11.5, F53C3.5, F54C8.6, F56C9.10, F58D5.5, fmil-1, fnip-2, frm-7, fzr-1, gei-17, gld-4, gldi-3, grk-1, gsp-2, hda-4, hrpu-1, hsp-110, hsp-16.11, hsp-16.41, hsp-16.48, hsp-16.49, hsp-70,
ikke-1, ing-3, islo-1, jmjd-2, K02D10.4, K10C3.4, kin-4, kpc-1, lact-4, lat-1, let-526, let-765, lin-59, lpr-2, M01E5.3, M02E1.1, magi-1, mask-1, mbk-2, mef-2, mig-38, miz-1, mml-1, mnk-1, mtm-3,
mys-2, nhl-2, nhr-20, nhr-274, nhr-88, nosr-1, npp-7, npr-14, npr-23, nra-1, nssp-71, nud-2, num-1, nurf-1, oga-1, ogt-1, olrn-1, pac-1, pcf-11, pde-3, pdzd-8, pek-1, phkb-1, pis-1, pkc-1,
plx-1, pqn-20, pqn-87, ptp-3, R02F2.1, R04E5.8, R06C1.6, R107.5, rabx-5, rbc-2, rec-1, rpi-2, sam-10, scp-1, sea-2, sel-8, set-16, sma-9, smk-1, snf-6, snrp-200, sop-2, spsb-1, ssl-1, sup-17,
sur-2, T04C9.1, T05C3.2, T25F10.4, T27F6.8, T28B11.1, tag-266, tbc-20, ten-1, tent-5, toe-4, tol-1, tos-1, tra-1, trcs-2, tsct-2, unc-103, unc-14, unc-16, unc-23, unc-26, unc-34, unc-40, unc-73, unc-94,
vab-1, vhp-1, W06H8.6, W09G3.6, wnk-1, xbp-1, xpo-1, Y105C5A.2, Y39G10AR.11, Y43F8B.2, Y43F8C.3, Y50D7A.8, Y54G2A.11, Y55B1AR.2, Y57G11C.18, Y60A3A.11, Y71G10AR.4, Y79H2A.3, Y92H12A.5, ZC239.6, zer-1, zfp-1, ZK112.5, ZK524.4, znf-236
